Organism: Gallus gallus
Source: Gene Ontology annotations
Aspect: cellular component
Evidence codes: IBA biological aspect of ancestor; IEA electronic annotation; ISS sequence or structural similarity

Genes annotated directly (6):
- PEF1 (penta-EF-hand domain containing 1): part of, IEA
- SEC31A: part of, IBA; IEA; ISS
- SEC31B: part of, IBA
- SEC23B (Sec23 homolog B, coat complex II component): part of, IEA; ISS; IBA
- SAR1A (secretion associated Ras related GTPase 1A): part of, IBA
- PDCD6 (programmed cell death 6): part of, IEA

Genes annotated directly: part of, IEA; IBA (5):
SEC23A, SEC24A, SEC24B, SEC24C, SEC24D

GO term: COPII vesicle coat
One of two multimeric complexes that forms a membrane vesicle coat. COPII is best characterized in S. cerevisiae, where the subunits are called Sar1p, Sec13p, Sec31p, Sec23p, and Sec24p. Vesicles with COPII coats are found associated with endoplasmic reticulum (ER) membranes at steady state.
Identifier: GO:0030127
Parent terms: is a vesicle coat; part of ER to Golgi transport vesicle membrane
